Set: PMC6405523-fgene-10-00023.nxml--FOXJ1 Target Gene FOXJ1
Species: Homo sapiens
Database: Enrichr library Rummagene transcription factors
Study: PMC6405523
Set type: gene sets mined from supplementary tables of open-access papers
Resource: https://rummagene.com/

Genes (24):
- TUBA3D (tubulin alpha 3d)
- NR1H2 (nuclear receptor subfamily 1 group H member 2)
- ATXN1 (ataxin 1)
- DNAH8 (dynein axonemal heavy chain 8)
- MEOX2 (mesenchyme homeobox 2)
- LMX1A (LIM homeobox transcription factor 1 alpha)
- TPGS1 (tubulin polyglutamylase complex subunit 1)
- ATF5 (activating transcription factor 5)
- NME9 (NME/NM23 family member 9)
- DNAH17 (dynein axonemal heavy chain 17)
- RABGAP1L (RAB GTPase activating protein 1 like)
- FOSB (FosB proto-oncogene, AP-1 transcription factor subunit)
- TUBA3C (tubulin alpha 3c)
- CHD4 (chromodomain helicase DNA binding protein 4)
- ELF3 (E74 like ETS transcription factor 3)
- EML5 (EMAP like 5)
- SYBU (syntabulin)
- PAX8 (paired box 8)
- BARHL2 (BarH like homeobox 2)
- RXRB (retinoid X receptor beta)
- MYCBP (MYC binding protein)
- TPPP3 (tubulin polymerization promoting protein family member 3)
- ZBTB22 (zinc finger and BTB domain containing 22)
- HSBP1 (heat shock factor binding protein 1)
